Organism: Drosophila melanogaster
Source: Alliance of Genome Resources disease annotations
Evidence codes: IEA electronic annotation

Associated genes (1):
- fbl (fumble): implicated, CEA (P{TRiP.GL00149}unspecified) PMID:35504872; CEA (P{KK109160}unspecified) PMID:31701655; CEA (P{KK109160}unspecified) PMID:35504872; 4 more | implicated via orthology, IEA based on CAB1 (Sce), PANK2 (Hsa), Pank2 (Mmu)

Disease: pantothenate kinase-associated neurodegeneration
A neurodegeneration with brain iron accumulation that has material basis in autosomal recessive inheritance of mutation in the PANK2 gene on chromosome 20p13.
Identifier: DOID:3981
Synonyms: brain iron accumulation type I syndrome; Hallervorden Spatz disease; Hallervorden Spatz syndrome; Harp Syndrome; Hypoprebetalipoproteinemia, Acanthocytosis, Retinitis Pigmentosa, and Pallidal Degeneration; juvenile-onset neuroaxonal dystrophies
Parent terms: is a autosomal recessive disease; is a neurodegeneration with brain iron accumulation; is a movement disease; is a basal ganglia disease; is a Nervous System Heredodegenerative Disorders
